Organism: Homo sapiens
Source: Rat Genome Database disease ontology annotations
Evidence codes: IAGP association of genotype and phenotype; ISO sequence orthology

Genes annotated directly (2):
- SRC (SRC proto-oncogene, non-receptor tyrosine kinase): disease progression, ISO PMID:8569183
- BRAF (B-Raf proto-oncogene, serine/threonine kinase): IAGP PMID:25266736

Disease: pancreatic acinar cell adenocarcinoma
A pancreatic adenocarcinoma that has material basis in cells with morphological resemblance to acinar cells and is associated with increased serum lipase.
Identifier: DOID:5742
Synonyms: pancreatic acinar cell carcinoma
Parent terms: is a acinar cell carcinoma; is a pancreatic adenocarcinoma
